Organism: Homo sapiens
Source: miEAA, NPInter mature

microRNAs (9):
- hsa-miR-300
- hsa-miR-141-3p
- hsa-miR-371a-3p
- hsa-miR-200a-5p
- hsa-miR-367-3p
- hsa-miR-381-3p
- hsa-miR-217-5p
- hsa-miR-489-3p
- hsa-miR-370-3p

microRNA set: NONHSAG053587
